PMC2654418__F6
Homo sapiens, Harmonizome dataset PFOCR Pathway Figure Associations 2024

Crosstalk between the Androgen Receptor and Beta-Catenin in Castrate Resistant Prostate Cancer (Pathway Figure Optical Character Recognition, )

Study: PMC2654418
Link: https://pfocr.wikipathways.org/figures/PMC2654418__F6.html
Set type: pathway
Association: protein-pathway associations extracted from figures in published literature
Measurement: association by literature curation

Genes (10):
AR, CTNNB1, CTNNBIP1, GSK3B, LEF1, LYN, MYC, TCF3, TCF4, YES1
